# ANKRD40CL (ANKRD40 C-terminal like)

Organism: Homo sapiens
Source: LncTarD

Positively regulated targets (5):
- FMNL2 (formin like 2): Colorectal cancer, ceRNA(miR-204-3p), cell proliferation(+);cell metastasis(+); PMID 30594388
- ETS1 (ETS proto-oncogene 1, transcription factor): Lung adenocarcinoma, ceRNA(miR-204-3p), prognosis;cell proliferation(+);cell migration(+);cell invasion(+); PMID 31889958
- MAPK1 (mitogen-activated protein kinase 1): Gastric cancer, ceRNA(miR-490-3p), cell viability(+);cell migration(+);cell invasion(+);apoptosis process(-); PMID 32293550
- HOXA10 (homeobox A10): Lung adenocarcinoma, ceRNA(miR-144), cell proliferation(+);cell migration(+);cell invasion(+); PMID 30714135
- RGS17 (regulator of G protein signaling 17): Cervical cancer, ceRNA(miR-508-3p), tumorigenesis(+);cell proliferation(+);apoptosis process(-);epithelial to mesenchymal transition(+);cell invasion(+);cell migration(+); PMID 31454494

Negatively regulated targets (3):
- CDKN1A (cyclin dependent kinase inhibitor 1A): Lung adenocarcinoma, cell proliferation(+);cell migration(+);cell invasion(+); PMID 30714135
- E-cadherin: Lung adenocarcinoma, cell proliferation(+);cell migration(+);cell invasion(+); PMID 30714135
- BAX (BCL2 associated X, apoptosis regulator): Lung adenocarcinoma, cell proliferation(+);cell migration(+);cell invasion(+); PMID 30714135
